Organism: Homo sapiens
Source: Enrichr library ARCHS4 TFs Coexp
Set type: genes whose expression correlates most with the named gene across public RNA-seq samples
Resource: http://amp.pharm.mssm.edu/archs4

Genes (299):
RRAGB, TCF4, IFNA20P, ZNF540, YWHAQ, MOB3B, C16orf46, LYSMD1, ATAT1, MAGED4B, SCOC, RBFOX2, C1orf167, PMS2P7, ZNF382, MACROH2A2, LRRC7, TERF2IP, ZNF84, H3-3B, STPG2, GAD1, SLC6A15, MAGEL2, TMSB15A,
UBE2V2, PJA1, RP13-88F20.1, DNAAF2, CEP15, NAP1L3, ATXN10, AASDHPPT, PAIP2, RP11-17M15.2, ZNF564, ZNF582, RP11-159H10.4, GRIA3, HYKK, BEX4, MORF4L1, RO60, KIF3A, CA5BP1, RP11-927P21.8, ASF1A, DPY19L2, RTN3, GRIA4,
ALKBH1, NRXN3, TRAPPC6B, VEZT, CATSPER3, AC080125.1, KCNJ11, PCDHB10, ANAPC16, GDAP1, PAPOLG, MAGED1, PSPHP1, SST, NXPH1, ZNF462, TRMT13, GABRB1, APBB2, FANCF, ZNF737, ARMH4, HNRNPH2, PJA2, RAB1A,
ZC2HC1A, WASF1, TSC22D1, MINDY3, NDUFA5, ZNF713, GPRASP2, NUDT11, RPL7AP6, PKIA, RAB18, SMU1, CNOT7, NDUFAF7, AKAP7, LRP12, KCTD7, ZNF25, FNBP1L, LHX6, ZNF667, PNPLA8, ZNF597, SEC61A2, PPA2,
AC074141.3, MTSS1, JAKMIP2, FAUP2, METTL14, DLX1, SHOC2, CDH2, GET1, NAE1, ZBTB41, MLLT11, TIGD6, NCBP2, LHX8, GTF2IP9, CRB1, TRO, ABCA5, PPP2CA, RBBP4P1, FAM174A, PCDHB15, ACTR10, ATF7IP,
AC003989.4, FN3KRP, DIXDC1, CBX5, NT5C3B, BTF3L4, CTC-559E9.6, MTRNR2L12, KLF7P1, CIAO1, CALM2, ZNF714, FZD3, TMEM150C, CEP170P1, RSPRY1, RP11-307N16.6, VSTM2A, ZNF708, LRRC49, ZNF226, HECTD2, RP11-162G10.1, CTB-50E14.5, MAGED2,
CCDC158, SOX6, KLHL7, TRBV30, STMN1, BCAS2, EPM2AIP1, RP11-347C12.12, BMERB1, MKRN3, ANKRD12, CNN3, MAP1LC3B2, MBIP, DDHD2, PTBP2, VBP1, MARCHF6, ZNF260, TUBB3, AP001052.1, ERLEC1P1, RFX6, EIF1B, ARMCX3,
ZNF583, C18orf32, TBCK, FAM219B, SSBP2, MARCHF7, RP11-15J10.9, AURKAP1, PAFAH1B3, SP4, TUBB2B, TRAPPC13, PNMA1, TPGS2, EID1, SARAF, ZNF14, GABARAPL2, IFIT5, ZNF846, THYN1, CENPCP1, SNAP47, ZNF254, CCR8,
CTDSPL2, YPEL1, ABITRAM, EIF2B1, HDAC2, GSTA4, DNAJB9, EXOC5, KDM5B, TUBA1A, SLC16A14, C9orf72, MED4, POLI, UBE2N, CEP95, NDUFAF4P4, FEZ1, SOX11, APC, CXADR, MAP2, REEP1, ZNF536, FBXO21,
HIVEP1, PDZD11, EDA2R, MCPH1, MORN4, IFT122, CLHC1, PPP2R1A, RP11-181C21.4, RP11-15K19.2, DCUN1D4, DHFR2, TOX, RP11-29H23.7, WSB1, ZDHHC20P1, DPH6, AC026369.1, IFT81, ATL1, MAPK10, ANKRD46, HMGB3P7, STAU2, NREP,
ZBED5, RP11-694I15.7, DCAKD, USP11, HMGB3P3, INA, RNASEH1P1, CDH8, RTN1, PTH2R, PROKR2, FGF13, RP11-768G7.1, WDR48, DPYSL5, ACTG1P1, GNG2, TCAIM, CD200, DDX5, CRBN, CRMP1, MPP2, QRSL1P3, CTC-412M14.5,
CH17-13I23.3, TCAF1P1, ZNF44, ZNF566, FOCAD, SMARCE1, SP9, RP11-208G20.2, TEX12, CYCSP52, MEAF6, PFN2, SRP9, SNX4, RP4-809F18.1, TUBB2A, F2R, FAM120B, BTBD8, GABRA2, PDX1, ST8SIA2, JPT1, IP6K2

Gene list: ZNF287 human tf ARCHS4 coexpression
